GO term: methionyl-initiator methionine tRNA binding
Species: Bos taurus
Database: Gene Ontology annotations
Description: Binding to methionine-initiator methionine tRNA.
Identifier: GO:1990856
Parent terms: is a tRNA binding
Aspect: molecular function
Evidence codes: ISS sequence or structural similarity

Genes annotated directly (1):
- EIF2S3 (eukaryotic translation initiation factor 2 subunit gamma): enables, ISS
